Organism: Homo sapiens
Source: Harmonizome
Disease-gene interactions from manually curated literature

Rickettsia Infections: RAPGEF3
Retinal Hemorrhage: TP53, IL6, DLST, BST2, TNF, ATF3
  Hemorrhage occurring within the retina. (Human Phenotype Ontology, HP_0000573)
Migraine with Aura: MGR7, MGR9, FOS, IL6, CYP2C8
  A migraine characterized by migraine headache which is preceded or accompanied by a transient focal neurological phenomenon. (Human Disease Ontology, DOID_10024)
PROSTATE CANCER, HEREDITARY, X-LINKED 1: HPCX
Deafness, Autosomal Recessive 33: DFNB33
Mental Retardation, Autosomal Dominant 4: KIRREL3
Trichoepithelioma, Multiple Familial, 2: MFT2
Cleft palate X-linked: TBX22
Medium chain acyl CoA dehydrogenase deficiency: ACADM
  Medium chain acyl-CoA dehydrogenase (MCAD) deficiency (MCADD) is an inborn error of mitochondrial fatty acid oxidation characterized by a rapidly progressive metabolic crisis, often presenting as hypoketotic hypoglycemia, lethargy, vomiting, seizures and coma, which can be fatal in the absence of emergency medical intervention. (Orphanet Rare Disease Ontology, Orphanet_42)
Hepatitis C, Chronic: ITGB6, HP, IFNA2, IL4, IL2
Mental Retardation, Autosomal Dominant 1: MBD5
Maturity-Onset Diabetes of the Young, Type 4: PDX1
LEOPARD SYNDROME 3: BRAF
Chondrosarcoma, Extraskeletal Myxoid: TFG, NR4A3, TAF15
Thrombocytopenia, Platelet Dysfunction, Hemolysis, and Imbalanced Globin Synthesis: GATA1
Fragile X Syndrome: FMR1, AFF2, APP
  A neurodegenerative disease that is characterized by moderate to severe mental retardation, macroorchidism, and distinct facial features, including long face, large ears, and prominent jaw, and has_material_basis_in a loss of FMR1 function. (Human Disease Ontology, DOID_14261)
Spastic paraplegia type 5B, recessive: SPG5B
Sclerosis: IL1RN, SOD2, IL6
Granulomatous Disease, Chronic: CYBB, CYBA, G6PD
Mental Retardation, Autosomal Recessive 2: CRBN
Myopathy, Mitochondrial Progressive, With Congenital Cataract, Hearing Loss, And Developmental Delay: GFER
EPILEPSY, FAMILIAL TEMPORAL LOBE, 1: LGI1
Congenital amegakaryocytic thrombocytopenia: MPL
  Congenital amegakaryocytic thrombocytopenia (CAMT) is a rare inherited bone marrow failure syndrome characterized by an isolated and severe decrease in the number of platelets and megakaryocytes during the first years of life that develops into bone marrow failure with pancytopenia later in childhood. (Orphanet Rare Disease Ontology, Orphanet_3319)
Mastocytosis, Systemic: HMOX1, KIT
Proteus Infections: PGD, MMP13
Maxillary Diseases: MMP2
CEREBELLAR DEGENERATION-RELATED AUTOANTIGEN 3: CDR3
Mental Retardation, X-Linked 84: MRX84
NOVELTY SEEKING PERSONALITY TRAIT: DRD4
LIVER FAILURE, INFANTILE, TRANSIENT: TRMU

Collection: CTD Gene-Disease Associations
